GO term: protein phosphatase 1 binding
Species: Xenopus tropicalis
Database: Gene Ontology annotations
Description: Binding to a protein phosphatase 1.
Identifier: GO:0008157
Parent terms: is a protein phosphatase binding
Aspect: molecular function
Evidence codes: IBA biological aspect of ancestor; IEA electronic annotation

Genes annotated directly (1):
- phactr4 (phosphatase and actin regulator 4): enables, IEA

Genes annotated directly: enables, IBA (11):
- ppp1r3g (protein phosphatase 1 regulatory subunit 3G)
- ppp1r3a (protein phosphatase 1 regulatory subunit 3A)
- ppp1r11 (protein phosphatase 1 regulatory inhibitor subunit 11)
- ppp1r3b (protein phosphatase 1 regulatory subunit 3B)
- LOC100486900 (protein phosphatase 1 regulatory subunit 3D)
- ppp1r3c (protein phosphatase 1, regulatory (inhibitor) subunit 3C gene 1)
- ppp1r3e (protein phosphatase 1 regulatory subunit 3E)
- ppp1r3d (protein phosphatase 1 regulatory subunit 3D)
- sh3rf2 (SH3 domain containing ring finger 2)
- ppp1r3c.2 (protein phosphatase 1 regulatory subunit 3C gene 2)
- ppp1r10 (protein phosphatase 1 regulatory subunit 10)
